Balkan Nephropathy
Homo sapiens, Harmonizome dataset HuGE Navigator Gene-Phenotype Associations

An interstitial nephritis endemic to the regions along the Danube river, in the modern countries of Croatia, Bosnia and Herzegovina, Serbia, Romania and Bulgaria. (Human Disease Ontology, DOID_3052)

Set type: phenotype
Association: gene-phenotype associations by automated GWAS curation
Measurement: genetic association by text-mining

Genes (13):
CYP2D6, TAS2R43, CELA1, GSTT1, CYP3A4, NQO1, TP53, ACE, CYP3A5, KCNK5, GSTP1, GSTM1, HSPG2
